Phenotype: absent tubotympanic recess
Species: Mus musculus
Database: Mouse Genome Informatics, Mammalian Phenotype annotations of single-gene genotypes
Description: absence of the elongate recess derived from the first pharyngeal pouch; its distal part contributes to the formation of the tympanic membrane, its proximal part elongates to form the auditory tube, and its cavity gives rise to the tympanic cavity and mastoid antrum
Identifier: MP:0030228
Parent terms: is a abnormal tubotympanic recess morphology

Genes whose perturbation gives this phenotype (1):
- Ednra (endothelin receptor type A): Ednra<tm1Ywa>/Ednra<tm1Ywa> PMID:9449664
